Organism: Homo sapiens
Source: Human Protein Atlas

Genes (31):
ABCB6, ALDH1A3, BCOR, BMP4, CAPN15, FZD5, GDF3, GDF6, HCCS, HMGB3, HMX1, MAB21L2, MFRP, MITF, NAA10, NUP188, OTX2, PRSS56, RARB, RAX, RBP4, SHH, SIX6, SMCHD1, SMOC1,
SNX3, SOX2, STRA6, TENM3, VAX1, VSX2

Gene class: Microphthalmia
